Organism: Homo sapiens
Source: Harmonizome dataset GO Cellular Component Annotations 2015
Set type: cellular component

Genes (76):
- PEX11B (peroxisomal biogenesis factor 11 beta)
- CRAT (carnitine O-acetyltransferase)
- AMACR (alpha-methylacyl-CoA racemase)
- PXMP2 (peroxisomal membrane protein 2)
- TTC1 (tetratricopeptide repeat domain 1)
- ACOT8 (acyl-CoA thioesterase 8)
- GNPAT (glyceronephosphate O-acyltransferase)
- ABCD2 (ATP binding cassette subfamily D member 2)
- PEX10 (peroxisomal biogenesis factor 10)
- PEX5 (peroxisomal biogenesis factor 5)
- SLC27A2 (solute carrier family 27 member 2)
- HMGCR (3-hydroxy-3-methylglutaryl-CoA reductase)
- PEX12 (peroxisomal biogenesis factor 12)
- MPV17L (MPV17 mitochondrial inner membrane protein like)
- ECI2 (enoyl-CoA delta isomerase 2)
- MAVS (mitochondrial antiviral signaling protein)
- PEX6 (peroxisomal biogenesis factor 6)
- PNPLA8 (patatin like domain 8, phospholipase A2)
- PEX14 (peroxisomal biogenesis factor 14)
- HAO1 (hydroxyacid oxidase 1)
- IMPDH2 (inosine monophosphate dehydrogenase 2)
- AGXT (alanine--glyoxylate aminotransferase)
- ACOX3 (acyl-CoA oxidase 3, pristanoyl)
- PEX2 (peroxisomal biogenesis factor 2)
- ABCD1 (ATP binding cassette subfamily D member 1)
- PEX5L (peroxisomal biogenesis factor 5 like)
- HACL1 (2-hydroxyacyl-CoA lyase 1)
- PRDX1 (peroxiredoxin 1)
- PAOX (polyamine oxidase)
- HSD17B4 (hydroxysteroid 17-beta dehydrogenase 4)
- ACAA1 (acetyl-CoA acyltransferase 1)
- LONP2 (lon peptidase 2, peroxisomal)
- TMEM35A (transmembrane protein 35A)
- MLYCD (malonyl-CoA decarboxylase)
- PEX11A (peroxisomal biogenesis factor 11 alpha)
- PECR (peroxisomal trans-2-enoyl-CoA reductase)
- PEX1 (peroxisomal biogenesis factor 1)
- ABCD4 (ATP binding cassette subfamily D member 4)
- ACSL3 (acyl-CoA synthetase long chain family member 3)
- PEX13 (peroxisomal biogenesis factor 13)
- MAP2K2 (mitogen-activated protein kinase kinase 2)
- ACOX2 (acyl-CoA oxidase 2)
- PHYH (phytanoyl-CoA 2-hydroxylase)
- AGPS (alkylglycerone phosphate synthase)
- ACOX1 (acyl-CoA oxidase 1)
- FIS1 (fission, mitochondrial 1)
- CROT (carnitine O-octanoyltransferase)
- FABP1 (fatty acid binding protein 1)
- ACSL1 (acyl-CoA synthetase long chain family member 1)
- SLC25A17 (solute carrier family 25 member 17)
- CAT (catalase)
- FAR1 (fatty acyl-CoA reductase 1)
- PEX7 (peroxisomal biogenesis factor 7)
- FAR2 (fatty acyl-CoA reductase 2)
- ACSL6 (acyl-CoA synthetase long chain family member 6)
- PEX11G (peroxisomal biogenesis factor 11 gamma)
- PEX3 (peroxisomal biogenesis factor 3)
- ATAD1 (ATPase family AAA domain containing 1)
- SCP2 (sterol carrier protein 2)
- DAO (D-amino acid oxidase)
- PEX26 (peroxisomal biogenesis factor 26)
- MGST1 (microsomal glutathione S-transferase 1)
- PXMP4 (peroxisomal membrane protein 4)
- BAAT (bile acid-CoA:amino acid N-acyltransferase)
- IDE (insulin degrading enzyme)
- PEX19 (peroxisomal biogenesis factor 19)
- IDH1 (isocitrate dehydrogenase (NADP(+)) 1)
- RAB8B (RAB8B, member RAS oncogene family)
- PEX16 (peroxisomal biogenesis factor 16)
- ACBD5 (acyl-CoA binding domain containing 5)
- DHRS4 (dehydrogenase/reductase 4)
- FNDC5 (fibronectin type III domain containing 5)
- ABCD3 (ATP binding cassette subfamily D member 3)
- DECR2 (2,4-dienoyl-CoA reductase 2)
- ACSL4 (acyl-CoA synthetase long chain family member 4)
- GRHPR (glyoxylate and hydroxypyruvate reductase)

Gene set: peroxisomal part
Any constituent part of a peroxisome, a small, membrane-bounded organelle that uses dioxygen (O2) to oxidize organic molecules; contains some enzymes that produce and others that degrade hydrogen peroxide (H2O2). (Gene Ontology, GO_0044439)
Link: http://amigo.geneontology.org/amigo/term/GO:0044439
